# NADPH dehydrogenase activity

Organism: Nakaseomyces glabratus CBS 138
Source: Gene Ontology annotations
Aspect: molecular function
Evidence codes: IEA electronic annotation

Catalysis of the reaction: NADPH + H+ + acceptor = NADP+ + reduced acceptor.

Genes annotated directly (1):
- CAGL0K05687g: enables, IEA

Identifier: GO:0003959
Parent terms: is a oxidoreductase activity, acting on NAD(P)H
